Organism: Homo sapiens
Source: Harmonizome dataset DrugBank Drug Targets
Set type: drug
Association: protein-drug associations by manual literature curation
Measurement: association by literature curation

Genes (25):
- ATP5F1D (ATP synthase F1 subunit delta)
- GABRA1 (gamma-aminobutyric acid type A receptor subunit alpha1)
- GABRA3 (gamma-aminobutyric acid type A receptor subunit alpha3)
- GABRB2 (gamma-aminobutyric acid type A receptor subunit beta2)
- GLRA1 (glycine receptor alpha 1)
- GABRE (gamma-aminobutyric acid type A receptor subunit epsilon)
- GABRG3 (gamma-aminobutyric acid type A receptor subunit gamma3)
- GABRA4 (gamma-aminobutyric acid type A receptor subunit alpha4)
- GABRG2 (gamma-aminobutyric acid type A receptor subunit gamma2)
- GABRQ (gamma-aminobutyric acid type A receptor subunit theta)
- GABRD (gamma-aminobutyric acid type A receptor subunit delta)
- GABRB3 (gamma-aminobutyric acid type A receptor subunit beta3)
- ATP2C1 (ATPase secretory pathway Ca2+ transporting 1)
- GABRA5 (gamma-aminobutyric acid type A receptor subunit alpha5)
- KCNA1 (potassium voltage-gated channel subfamily A member 1)
- GABRG1 (gamma-aminobutyric acid type A receptor subunit gamma1)
- CYP2E1 (cytochrome P450 family 2 subfamily E member 1)
- GLRB (glycine receptor beta)
- KCNN4 (potassium calcium-activated channel subfamily N member 4)
- GABRA2 (gamma-aminobutyric acid type A receptor subunit alpha2)
- ALB (albumin)
- GABRP (gamma-aminobutyric acid type A receptor subunit pi)
- GABRB1 (gamma-aminobutyric acid type A receptor subunit beta1)
- GABRA6 (gamma-aminobutyric acid type A receptor subunit alpha6)
- GRIA1 (glutamate ionotropic receptor AMPA type subunit 1)

Gene list: Enflurane
An ether in which the oxygen atom is connected to 2-chloro-1,1,2-trifluoroethyl and difluoromethyl groups. (Chemical Entities of Biological Interest Ontology, CHEBI_4792)
Link: http://www.drugbank.ca/drugs/DB00228
